# L3MBTL3 (L3MBTL histone methyl-lysine binding protein 3)

Organism: Homo sapiens
Source: ChEA3 tissue library, adipose
Content: genes co-expressed with the factor in samples of this tissue

Co-expressed genes (300):
ZNF845, FAM86B3P, STARD5, GALNT11, UBE2Q2P16, RP11-69H7.2, DGCR5, ZNF14, MED23, RBBP4P1, ZNF202, MRPS31P5, TTC13, RP11-212P7.1, CGAS, ZNF653, ZNF28, ARHGAP11B, ACTR5, OTOGL, RAG1, SIRPB2, CALM2P2, NXF3, ANKRD42,
TSSK6, RP11-889L3.1, RSU1P1, UBE2HP1, RP11-608O8.2, KRT8P15, RP5-837J1.1, RP11-288G3.3, TOX4P1, ENPP7P9, GLRX3P2, AC012512.1, CTC-329H14.1, SHLD2P2, ABHD17AP4, SPDYE6, RP11-134E15.2, TMC1, ZNF813, RP11-490H24.5, EPHA1, SLC9B2, DPY19L4, MOV10L1, BSN,
SP6, CATSPERH, LAT, RP11-411B6.6, GPN2, TCAP, WFDC11, CTSV, FAM220A, DNAJB5P1, TTC4, MROH8, SNHG33, ESYT3, FAM229B, RP11-468E2.2, ZNF551, MNAT1, RAC1P2, R3HCC1L, KCTD6, SPATA31C1, GUSBP1, AC004980.7, PDZK1IP1,
NLRP12, ZNF689, GRK4, C2orf42, POLB, TRPC1, BLOC1S5, RALGPS1, ZNF77, NBPF12, ABHD11, PARP11, LIMD1, GLUD2, GCNT2, ZNF432, BCS1L, TMEM216, TRAPPC8, CST7, DNAAF10, PLCL2, ZNF324, ZNF234, MUTYH,
HSD3BP5, RINT1, MACO1, ATP7A, CDKN2AIP, ACTR8, DISC1, CPOX, L3HYPDH, DNAJB12, FKBP9P1, RWDD2A, TMEM130, DUSP28, LSM5, WDR35, ARSK, SLC35D4, IP6K1, PCBP3, PHLPP2, CD38, SUPT16HP1, NDC80, ZNF322,
EIF4ENIF1, HOXD8, UIMC1, CRTC3, UTP14A, SRA1, TANC2, DIPK2A, ARHGAP18, LMBR1, ZNF438, BAZ1A, MITD1, IWS1, MANSC1, FZD3, HEMGN, PHF6, NEU3, CSNK1G3, CHD7, DDI2, TBC1D20, ANKRD44, KNOP1,
DPH3, ZNF585A, COPS2, FTH1P2, HNRNPLL, NPIPA7, CLK3, CTD-3092A11.1, CCDC146, RFLNB, DOCK5, ZNF654, SRRD, PLA2G4E, ZNF391, STXBP3, INTS6L, BBOF1, IQCH, FAM91A1, ZNF226, UTP3, AHI1, LRRFIP2, ST7,
PHTF2, NT5C3A, YPEL4, RP11-226E21.4, PHAF1, TMF1, DNM1P46, MOB1A, CDR2, TRAPPC2, PAQR5, OBI1, PTP4A1, C5orf34, RP11-434D12.1, BYSL, SPART, RNF2, EIF2S3, FUBP3, CCDC93, COQ7, DIMT1, ITGA2B, TMEM191A,
CMAS, ZBTB32, PHF24, RFX4, CSNK2A1, BIVM-ERCC5, RFX7, TTPAL, ZFP90, C3orf38, STAMBP, SMARCA5, SEC22B, PM20D2, ROCK1, GS1-259H13.13, C14orf93, NAA35, ANKRD13A, AMIGO1, ACBD3, FXYD6-FXYD2, GALNT7, SUGT1, HAPSTR1,
AGGF1, SNAPC2, MAP9, TMC2, MRPS31P4, ZDHHC20, RP11-195F19.5, TAF11, LINC03124, ANKRD18EP, AC093724.2, KIZ, PKD1L3, VRK2, RP11-206L10.8, TBC1D31, SMIM10L1, LRIF1, C21orf91, ZNF883, TLR4, ZNF137P, CH17-13I23.3, HOXA3, DYM,
ADAD2, HOXB4, SLC22A4, NAA60, CUL3, OR2C3, ZNF816, RPSAP41, CCPG1, ARHGEF19, EIF2AK3, SYT2, GOLM2, CDX1, PCBP2, VPS37C, ALX3, RP1-152L7.5, ZNF646, AKIP1, CD27, MYLK4, RP4-777O23.3, YTHDF3, HES4,
LMTK2, DNAJC18, RP11-301M17.1, SCNN1G, DONSON, ARMH4, FSIP1, FTSJ3, TTBK2, SMCO4, RPL23AP64, RCN1, SORD, FAM86HP, PFN1P6, ZNF256, RP11-145E5.5, PPP1R2, ZNF57, SLC30A5, OS9, RP11-111M22.2, CCL27, CDC42EP3, TMEM258
